microRNA set: UGUGCGU
Species: Rattus norvegicus
Database: miEAA, miRBase Seed family mature

microRNAs (1):
rno-miR-210-3p
